Organism: Homo sapiens
Source: Harmonizome dataset GO Biological Process Annotations
Set type: biological process
Association: gene-biological process associations from curated gene annotations
Measurement: association by literature curation

Genes (28):
- AXIN2 (axin 2)
- BAMBI (BMP and activin membrane bound inhibitor)
- BCL9L (BCL9 like)
- BMP2 (bone morphogenetic protein 2)
- COL1A1 (collagen type I alpha 1 chain)
- CRB2 (crumbs cell polarity complex component 2)
- CTNNB1 (catenin beta 1)
- DAB2 (DAB adaptor protein 2)
- EPB41L5 (erythrocyte membrane protein band 4.1 like 5)
- EZH2 (enhancer of zeste 2 polycomb repressive complex 2 subunit)
- GCNT2 (glucosaminyl (N-acetyl) transferase 2 (I blood group))
- GLIPR2 (GLI pathogenesis related 2)
- LEF1 (lymphoid enhancer binding factor 1)
- NOTCH1 (notch receptor 1)
- OLFM1 (olfactomedin 1)
- RGCC (regulator of cell cycle)
- SERPINB3 (serpin family B member 3)
- SMAD2 (SMAD family member 2)
- SMAD3 (SMAD family member 3)
- SMAD4 (SMAD family member 4)
- SNAI1 (snail family transcriptional repressor 1)
- TGFB1 (transforming growth factor beta 1)
- TGFB1I1 (transforming growth factor beta 1 induced transcript 1)
- TGFB2 (transforming growth factor beta 2)
- TGFB3 (transforming growth factor beta 3)
- TWIST1 (twist family bHLH transcription factor 1)
- WWTR1 (WW domain containing transcription regulator 1)
- ZNF703 (zinc finger protein 703)

Gene set: positive regulation of epithelial to mesenchymal transition
Any process that increases the rate, frequency, or extent of epithelial to mesenchymal transition. Epithelial to mesenchymal transition is where an epithelial cell loses apical/basolateral polarity, severs intercellular adhesive junctions, degrades basement membrane components and becomes a migratory mesenchymal cell. (Gene Ontology, GO_0010718)
Link: http://amigo.geneontology.org/amigo/term/GO:0010718
